# merbromin CTD 00006270

Organism: Homo sapiens
Source: Enrichr library DSigDB
Set type: genes related to a drug: targets, kinase assay hits, perturbation signatures and literature links
Resource: http://tanlab.ucdenver.edu/DSigDB/DSigDBv1.0/

Genes (21):
THRB, CA2, GSTA3, EHMT2, ALOX15, CYP2C19, POLK, CYP2C9, ALDH1A1, CYP3A4, MAPK1, CYP1A2, TDP1, VDR, HTT, KAT2A, RGS12, BLM, HPGD, GSTP1, GNAI1
